Organism: Mus musculus
Source: Alliance of Genome Resources disease annotations
Evidence codes: IEA electronic annotation

Associated genes (1):
- Psen2 (presenilin 2): implicated via orthology, IEA based on PSEN2 (Hsa)

Disease: dilated cardiomyopathy 1V
A dilated cardiomyopathy that has material basis in mutation in the PSEN2 gene on chromosome 1q31-q42.
Identifier: DOID:0110427
Synonyms: CMD1V
Parent terms: is a autosomal dominant disease; is a dilated cardiomyopathy
